Set: Disturbance of salivary secretion
Species: Homo sapiens
Database: Enrichr library PheWeb 2019
Set type: genes mapped to variants associated with a trait
Resource: http://pheweb.sph.umich.edu/

Genes (17):
- AC090574.1
- CDH5 (cadherin 5)
- COX10 (cytochrome c oxidase assembly factor heme A:farnesyltransferase COX10)
- DEFB1 (defensin beta 1)
- DLG2 (discs large MAGUK scaffold protein 2)
- FAM181B (family with sequence similarity 181 member B)
- FIP1L1 (factor interacting with PAPOLA and CPSF1)
- GPC5 (glypican 5)
- LRP1B (LDL receptor related protein 1B)
- MYT1L (myelin transcription factor 1 like)
- NCKAP5 (NCK associated protein 5)
- NRXN1 (neurexin 1)
- NUDT12 (nudix hydrolase 12)
- RP11-166B2.1
- SLC38A8 (solute carrier family 38 member 8)
- SLC5A4 (solute carrier family 5 member 4)
- SNX29 (sorting nexin 29)
